Gene list: Protein Targeting to Lysosome (GO:0006622)
Species: Homo sapiens
Database: Enrichr library GO Biological Process 2026
Set type: genes annotated to a Gene Ontology biological process
Resource: http://www.geneontology.org/

Genes (26):
AP3M1 AP4M1 ATG14 BECN1 CLU GCC2 GGA3 GNPTAB GNPTG HGS HSPA8 IGF2R LAMP2 LAPTM5 M6PR NAGPA NCOA4 NEDD4 PIK3C3 PIK3R4 RAB7A SCARB2 SNX16 SORL1 VPS4A
ZFYVE16
